PMC8113295-204 2021 3024 MOESM2 ESM.xlsx-down DEGs Sigma-Gene ID
Homo sapiens, Enrichr library Rummagene signatures

Study: PMC8113295
Set type: gene sets mined from supplementary tables of open-access papers
Resource: https://rummagene.com/

Labelled down (657):
AATF ABCB1 ABCC2 ABCF1 ACADVL ACTL6A ADAM8 ADH5 ADI1 ADIPOQ ADM AEN AIFM1 AKAP8 AKR1B10 AKR1B15 ALDH2 ALDH7A1 ALDH8A1 ALDOA AMACR ANK1 ANP32E APEX1 APOA1
AR ARHGAP45 ARHGAP9 ARIH2 ASCC3 ASF1B ASPM ATAD2 ATAD5 ATF1 ATF4 ATIC ATP1A2 ATP6V1B1 ATP6V1B2 AURKA AURKB AXIN1 B3GALT6 BAD BAK1 BAX BCAT1 BCL2 BCL2L11
BCL2L2 BCL7B BEX3 BIRC5 BOLA2 BOLA2B BRCA1 BRMS1L BRPF3 BSCL2 BTG2 C1QB C1QBP CALM3 CANT1 CASP2 CASP7 CASP9 CASR CCDC85B CCDC86 CCND1 CCND2 CCNE2 CCNF
CCT5 CCT7 CD320 CDC20 CDC25A CDC26 CDC45 CDC6 CDCA3 CDCA4 CDCA7 CDCA8 CDH2 CDH3 CDH6 CDK1 CDK4 CDK5 CDK7 CDKN1A CDT1 CEBPB CEL CENPF CENPK
CENPU CENPW CER1 CGN CHAC2 CHEK1 CHEK2 CHERP CHKA CHMP6 CIT CKS1B CNDP2 CNPY3 COG4 COL2A1 COMT COX8A CPOX CPSF4 CPSF4L CRABP2 CRELD2 CRK CS
CTNNAL1 CTPS1 CYC1 CYP1A1 CYP2C18 CYP2C19 CYP2C9 CYP39A1 CYP4F3 DAG1 DAXX DBF4 DBH DBNDD2 DDIT4 DDX42 DEK DEPDC1 DEPDC1B DERA DFFA DHFR DHFR2 DHRS2 DHX15
DLGAP5 DMRTA1 DMTN DNAJA3 DNMT1 DNTTIP2 DPH2 DPM2 DSP DTL DUSP14 DUSP6 E2F1 E2F2 E2F7 E2F8 EBNA1BP2 EBP ECH1 ECI1 EEF2 EGFR EGLN3 EIF3D EIF3E
EIF3K EIF4G1 EMG1 EMX1 ENDOG ENOPH1 EPHX2 ERBB2 ERBB3 ESPL1 ETF1 ETFB ETS1 EXO1 EXOSC4 EXOSC5 EZH2 FAH FASN FASTKD5 FBL FBXO22 FBXO5 FCER1G FDPS
FEN1 FERMT2 FGF17 FGF18 FGF8 FHL2 FKBP1A FKBP1C FKBP4 FKBP5 FLNA FOLH1 FOLH1B FOXJ1 FOXM1 FOXO4 FST FZD10 G0S2 G3BP1 G3BP2 G6PD GADD45B GADD45G GALNT4
GCLC GDF15 GDI2 GDNF GEMIN5 GEN1 GIMAP4 GINS2 GINS3 GJB1 GLI1 GLI3 GLUL GMNN GMPR2 GOT1 GPHRA GPHRB GPR171 GPX1 GRB10 GREB1 GRIN2C GRN GSR
GSTP1 GSTZ1 GTF2A2 GTF2H2 GTF2H2C GTF2H2C_2 GTPBP8 HAT1 HBA1 HBA2 HES3 HES5 HHIP HJURP HLA-DMB HMBS HMGA2 HMMR HNRNPF HNRNPM HOXA9 HOXB1 HOXB3 HSD11B2 HSD17B10
HSP90AA1 HSP90AA4P HSP90AB1 HSP90AB3P HSP90B1 HSP90B2P HSPA4 HSPA9 HSPG2 HTATSF1 HYOU1 ICMT IER2 IFRD2 IGF2R IGHMBP2 IKBKE IKZF1 ILF2 ILK INHBE INSC IRAG1 ISG20 KCTD9
KEAP1 KIF11 KIF13A KIF14 KIF18B KIF20A KIF23 KIF2C KIF4A KIF4B KIT KNSTRN LAGE3 LAP3 LBR LEF1 LIG1 LMNB1 LPIN3 LRCH4 LRRC34 LSR LSS LYAR LYN
MAFG MAN2B1 MAPKAPK3 MAT2A MBOAT7 MBTPS1 MCL1 MCM10 MCM2 MCM3 MCM4 MCM6 MCM7 MCOLN1 MDH2 MELK MKI67 MLEC MRPL19 MRPL3 MSH6 MSX1 MT-ND6 MT1X MT2A
MTA1 MTAP MTHFD1 MYBL1 MYBL2 MYCBP MYL4 MYLK NAT1 NAT2 NCAPD2 NCAPG NCAPG2 NCAPH NCK2 NEFH NEIL3 NES NET1 NFATC3 NFKB2 NFKBIA NFKBIB NHP2 NISCH
NME1 NMT1 NOP56 NOS3 NOTCH2 NOTCH3 NR1I2 NR2F2 NRF1 NRG2 NRP1 NUDT21 NUDT5 NUF2 NUP50 NUP62 NUP85 NUP88 NUS1 NUSAP1 OIP5 OLIG1 OLIG2 ORC1 OSGIN1
OTUD7B OXA1L P4HB PAF1 PAICS PAK4 PARK7 PARP1 PAX3 PCCB PDHA1 PDIA6 PDS5A PEBP1 PFAS PFN1 PHF5A PHGDH PHLDB2 PHOX2A PLAGL1 PLCB3 PLEKHA7 PLEKHJ1 PLIN2
PLK1 PLSCR1 PMM2 PMVK PNKP PNP POC1B-GALNT4 POLE3 POLR1C POLR3B POU5F1 POU5F1B POU5F2 PPIE PPM1D PPP1CC PPP1R15A PPP2CA PRCP PRDX1 PRKAB1 PRKDC PSMB3 PSMC3 PSMD10
PSMD12 PSMD14 PSMD3 PSME3 PSMG1 PTGER1 PTPN1 PTPRCAP PTPRK PTTG1 PTTG2 PTTG3P PTX3 PUS1 PWP1 PYCR1 PYGL RAB27A RAD51AP1 RAD51C RAD54L RAI14 RAN RAP2C RBM15B
RCSD1 RECQL RELA RFC2 RFC3 RFC4 RFC5 RHOB RNASEH2A RNF121 RNF145 RPA1 RPL13A RPL3 RPL4 RPL6 RPL7A RPLP0 RPLP0P6 RPP38 RPS2 RPS3 RPS7 RPSA RPSA2
RRM1 RRM2 RRP12 RRP1B RRS1 RSU1 RTKN RTN4IP1 RUMY1 RUMY2 RUMY3 RUMY4 RUVBL1 SACK1D SCAND1 SCGB3A1 SDC1 SDK2 SERTAD1 SGO2 SHCBP1 SIRT3 SKA1 SKIC2 SLC1A4
SLC22A1 SLC25A13 SLC2A1 SLC35F2 SLC37A4 SLC39A4 SLC3A2 SLC47A1 SLC47A2 SLC5A5 SLC6A8 SLC75A1 SMAD3 SMAD4 SMARCC1 SMARCD2 SMC2 SMC3 SMC4 SMIM15 SNRPB SNRPD3 SORBS3 SOX10 SOX7
SPAG5 SPC25 SRM SRSF1 SRSF2 SRSF9 SRXN1 SSB STAR STC2 STEAP1 STEAP1B STEEP1 STIL STK25 STUB1 SUMF1 SUV39H1 SYTL1 TACC3 TALDO1 TATDN2 TBC1D10C TBX2 TCF19
TCTN1 TERT TEX10 TFAM TFAP2B TFDP1 TFDP3 TGFBR2 TGOLN2 THAP11 TIMELESS TIMM17B TIMM22 TIMM9 TIPIN TK1 TMEM109 TMEM126A TNFRSF10A TNFRSF10B TNFRSF10C TNFRSF10D TNFRSF1B TNFSF13B TOMM34
TOPBP1 TP53 TPD52L2 TPI1 TPR TPX2 TRAM2 TRAP1 TRIP13 TRUB2 TSPAN3 TST TTC4 TTYH1 TUBB4B TXNL4B TYMS UBE2C UBR7 UGT1A10 UGT1A7 UGT1A8 UGT1A9 UGT2B10 UGT2B11
UGT2B15 UGT2B17 UGT2B28 UGT2B4 UGT2B7 UHRF1 UQCRC1 USP1 USP14 USP18 USP41P USP54 USP7 UTP14A UTP14C VRK1 WDR3 WDR43 WDR72 XBP1 XRCC1 XRCC5 YKT6 ZBTB21 ZDHHC16
ZEB2 ZNF180 ZNF367 ZP3 ZRANB2 ZW10 ZWINT
